Compound: FLAVONE
Species: Homo sapiens
Database: DGIdb

Targets (6):
- ADORA2A (adenosine A2a receptor): inhibitor; GuideToPharmacology
- ADORA3 (adenosine A3 receptor): inhibitor; GuideToPharmacology
- AHR (aryl hydrocarbon receptor): DTC
- ATAD5 (ATPase family AAA domain containing 5): DTC
- HPGD (15-hydroxyprostaglandin dehydrogenase): DTC
- NFE2L2 (NFE2 like bZIP transcription factor 2): DTC
